Organism: Homo sapiens
Source: Alliance of Genome Resources disease annotations
Evidence codes: IAGP association of genotype and phenotype; IEA electronic annotation

Associated genes (5):
- CSH1 (chorionic somatomammotropin hormone 1): implicated via orthology, IEA based on Gh (Mmu)
- CSH2 (chorionic somatomammotropin hormone 2): implicated via orthology, IEA based on Gh (Mmu)
- CSHL1 (chorionic somatomammotropin hormone like 1): implicated via orthology, IEA based on Gh (Mmu)
- GH1 (growth hormone 1): implicated, IAGP | implicated via orthology, IEA based on Gh (Mmu)
- GH2 (growth hormone 2): implicated via orthology, IEA based on Gh (Mmu)

Disease: isolated growth hormone deficiency type II
An isolated growth hormone deficiency characterized by autosomal dominant inheritance of low but detectable levels of GH1 resulting in variable degrees of dwarfism which are responsive to growth hormone therapy that has material basis in dominant negative mutations in the GH1 gene on chromosome 17q23.3.
Identifier: DOID:0060872
Synonyms: autosomal dominant isolated somatotropin deficiency; congenital IGHD type II; congenital isolated GH deficiency type II; congenital isolated growth hormone deficiency type II; IDIOPATHIC GROWTH HORMONE DEFICIENCY TYPE II; IGHD2
Parent terms: is a isolated growth hormone deficiency
